# embryonic ventral nerve cord

Organism: Drosophila melanogaster
Source: Alliance of Genome Resources curated wild-type expression

The developing ventral nerve cord of the embryo.

Genes expressed here (20):
- Sirt1 (Sirtuin 1): (embryonic stage 10, immunohistochemistry) PMID:12524341
- dap (dacapo): (embryonic stage 15, in situ reporter) PMID:2558049
- AP-2alpha (Adaptor Protein complex 2, alpha subunit): (embryonic stage, RNA in situ) PMID:9118220
- Calr (Calreticulin): (embryonic stage 15, RNA in situ) PMID:14508319
- sNPF (short neuropeptide F precursor): (embryonic stage 17, RNA in situ) PMID:15385546
- mid (midline): (embryonic stage 12, RNA in situ) PMID:14623236
- en (engrailed): (embryonic stage 15, in situ reporter) PMID:17126316; (embryonic stage 15, immunohistochemistry) PMID:17126316
- Unc-115a (Uncoordinated 115a): (embryonic stage 10, RNA in situ) PMID:17505850
- Ets65A (Ets at 65A): (embryonic stage 12, RNA in situ) PMID:1577186; (embryonic stage 13, RNA in situ) PMID:1577186
- eg (eagle): (embryonic stage 15, in situ reporter) PMID:17126316
- tap (target of Poxn): (embryonic stage 16, in situ reporter) PMID:27385016
- Cph (Chronophage): (embryonic stage, in situ reporter) PMID:36069896
- Ets21C (Ets at 21C): (embryonic stage 14, RNA in situ) PMID:1577186; (embryonic stage 15, RNA in situ) PMID:1577186; 1 more
- retn (retained): (embryonic stage 15, immunohistochemistry) PMID:8622680; (embryonic stage 16, immunohistochemistry) PMID:8622680
- brat (brain tumor): (embryonic stage 12, RNA in situ) PMID:10949924; (embryonic stage 13, RNA in situ) PMID:10949924; 5 more
- Ubx (Ultrabithorax): (embryonic stage 15, immunohistochemistry) PMID:3935322; (embryonic stage 16, immunohistochemistry) PMID:3935322
- tsh (teashirt): (embryonic stage 13, in situ reporter) PMID:28305845; (embryonic stage 16, in situ reporter) PMID:28305845; 6 more
- sgg (shaggy): (embryonic stage 10, in situ reporter) PMID:32760087; (embryonic stage 9, in situ reporter) PMID:32760087; 1 more
- gcm (glial cells missing): (embryonic stage 14, immunohistochemistry) PMID:19346490; (embryonic stage 13, immunohistochemistry) PMID:19346490; 2 more
- TkR99D (Tachykinin-like receptor at 99D): (embryonic stage 14, northern) PMID:1717263; (embryonic stage 16, northern) PMID:1717263; 2 more

Further genes annotated to more specific terms (127):
- pnt (pointed)
- CG32204 (uncharacterized protein)
- Cad74A (Cadherin 74A)
- Scr (Sex combs reduced)
- spir (spire)
- moody (moody)
- Kr (Kruppel)
- PpD5 (Protein phosphatase D5)
- bumpel (brother of rumpel)
- Gabat (gamma-aminobutyric acid transaminase)
- repo (reversed polarity)
- Br140 (Bromodomain-containing protein, 140kD)
- AstA (Allatostatin A)
- NT1 (Neurotrophin 1)
- mthl3 (methuselah-like 3)
- sog (short gastrulation)
- Orc4 (Origin recognition complex subunit 4)
- gsb-n (gooseberry-neuro)
- loco (locomotion defects)
- scb (scab)
- nerfin-1 (nervous fingers 1)
- pdm2 (POU domain protein 2)
- ase (asense)
- Kr-h1 (Kruppel homolog 1)
- Su(H) (Suppressor of Hairless)
- ac (achaete)
- vvl (ventral veins lacking)
- zfh2 (Zn finger homeodomain 2)
- sca (scabrous)
- Btk (Bruton tyrosine kinase)
- zld (zelda)
- mew (multiple edematous wings)
- Dr (Drop)
- cas (castor)
- GLaz (Glial Lazarillo)
- CG15236 (uncharacterized protein)
- Argk1 (Arginine kinase 1)
- lov (jim lovell)
- mirr (mirror)
- esg (escargot)
- NetA (Netrin-A)
- vnd (ventral nervous system defective)
- rho (rhomboid)
- Nep4 (Neprilysin 4)
- hkb (huckebein)
- asp (abnormal spindle)
- Ntan1 (N-terminal amidohydrolase 1)
- Antp (Antennapedia)
- Tl (Toll)
- dbo (diablo)
- ab (abrupt)
- zfh1 (Zn finger homeodomain 1)
- elav (embryonic lethal abnormal vision)
- CG45075 (uncharacterized protein)
- Nos (Nitric oxide synthase)
- fuss (fussel)
- CenB1A (Centaurin beta 1A)
- Men (Malic enzyme)
- PIG-T (Phosphatidylinositol glycan anchor biosynthesis class T)
- CG6225 (uncharacterized protein)
- sty (sprouty)
- sna (snail)
- sim (single-minded)
- Ank2 (Ankyrin 2)
- wrapper (wrapper)
- Hem (HEM-protein)
- toy (twin of eyeless)
- trol (terribly reduced optic lobes)
- naz (nazgul)
- Sox21b (Sox21b)
- Con (Connectin)
- eEF1alpha1 (eukaryotic translation elongation factor 1 alpha 1)
- numb (numb)
- axo (axotactin)
- ftz (fushi tarazu)
- cdi (center divider)
- mas (masquerade)
- Cpr78Cb (Cuticular protein 78Cb)
- N (Notch)
- gcm2 (gcm2)
- Trax (Translin associated factor X)
- Tk (Tachykinin)
- pros (prospero)
- SoxN (SoxNeuro)
- tim (timeless)
- Mcm2 (Minichromosome maintenance 2)
- alrm (astrocytic leucine-rich repeat molecule)
- aos (argos)
- rst (roughest)
- Sulf1 (Sulfated)
- l(1)sc (lethal of scute)
- spdo (sanpodo)
- shep (alan shepard)
- Usp5 (Ubiquitin specific protease 5)
- Lmx1a (LIM homeobox transcription factor 1 alpha)
- hbs (hibris)
- Ret (Ret oncogene)
- Gs2 (Glutamine synthetase 2)
- mago (mago nashi)
- Nepl15 (Neprilysin-like 15)
- LanB1 (LanB1)
- CG7379 (uncharacterized protein)
- ey (eyeless)
- rux (roughex)
- LanA (Laminin A)
- D (Dichaete)
- CG5149 (uncharacterized protein)
- wor (worniu)
- NPFR (Neuropeptide F receptor)
- jing (jing)
- Eaat1 (Excitatory amino acid transporter 1)
- Stam (Signal transducing adaptor molecule)
- Gsc (Goosecoid)
- sws (swiss cheese)
- sc (scute)
- timeout (timeout)
- htl (heartless)
- pita (pita)
- Cap-D2 (CAP-D2 condensin subunit)
- HGTX (HGTX)
- LanB2 (Laminin B2)
- CG31145 (uncharacterized protein)
- nub (nubbin)
- rau (rau)
- spas (spastin)
- Syt4 (Synaptotagmin 4)
- sn (singed)

Identifier: FBbt:00001082
Synonyms: embryonic ventral nervous system
Parent terms: is a ventral nerve cord; part of presumptive embryonic/larval central nervous system
Child terms with annotated genes: embryonic VNC neuromere (7); embryonic longitudinal glial cell (29); embryonic lateral cord (42); embryonic posterior midline glial cell (23); embryonic midline of ventral nerve cord (47)
